KCNIP1-AS1
Homo sapiens, Enrichr library lncHUB lncRNA Co-Expression

Set type: genes whose expression correlates most with the named gene across public RNA-seq samples
Resource: https://amp.pharm.mssm.edu/lnchub/

Genes (100):
ADCYAP1, AGAP1, ARHGAP21, ARHGAP26, ARHGEF9, ARL10, ARL14, ASPHD1, ATAT1, BTBD3, CACNA2D3, CAPN5, CBX5, CDC42BPA, CDC42EP1, CDR2L, CHST4, CLDN10, CLIP2, CLLU1-AS1, CMTM1, CNNM1, COLGALT2, CRACD, CRHR1,
CTSE, CYSTM1, DCDC2, DENND5B, DMRTB1, DNER, DZIP1, EHD3, FAM171A1, FAM81A, FAT3, GABBR1, GABRP, GALR1, GCNT3, GPR173, GPRIN1, HS3ST1, ILDR2, KAAG1, KCNC4, KCNIP1, KCNK12, KLHL29, LINC02210-CRHR1,
LRFN2, LRRTM2, MAMLD1, MAN2A2, MAPK8IP1, MCU, MEGF11, MYRF, NCOR2, NEURL3, NLGN3, NTRK3, ONECUT2, OR2H2, OR2I1, PAK5, PAX4, PCDHB10, PCDHB9, PDYN, PKDCC, PRKCA, RANBP17, RIC8B, RNF150,
RUSC2, SCTR, SEZ6L, SIMC1, SLC35F1, SLC7A14, SNTG1, SOX9, SV2C, SYNGAP1, TCF12, TCF7L2, TLL2, TMEM132B, TMPRSS3, TRIM47, TRNP1, TSPAN3, VSTM5, WIPF3, ZC3H12B, ZCCHC18, ZFHX4, ZFPM1, ZNF512
